cytosolic large ribosomal subunit assembly
Schizosaccharomyces pombe, Gene Ontology annotations

The aggregation, arrangement and bonding together of a set of components to form a cytosolic large ribosomal subunit.

Identifier: GO:0180023
Parent terms: is a ribosomal large subunit assembly; part of cytosolic ribosome assembly
Aspect: biological process
Evidence codes: ISO sequence orthology; TAS traceable author statement

Genes annotated directly (5):
- acl4 (protein acl4): involved in, ISO PMID:35357307
- hpm1 (ribosome methytransferase Hpm1): involved in, ISO PMID:26801560
- rix7 (AAA family ATPase Rix7): involved in, TAS PMID:31703473
- rrb1 (WD repeat-containing protein Rrb1): involved in, ISO PMID:35357307
- rsa3 (ribosome assembly protein Rsa3): involved in, ISO PMID:21270388

Genes annotated directly: involved in, ISO (11):
mrt4, rpf1, rpl1201, rpl1202, rpl2501, rpl2502, rsa1, SPOM_SPAC1B9.03C, SPOM_SPAC3F10.16C, SPOM_SPBC17A3.06, sqt1
